dibasic protein processing
Gallus gallus, Gene Ontology annotations

Any protein processing achieved by the cleavage of a peptide bond after two basic amino acids within a protein.

Identifier: GO:0090472
Parent terms: is a protein processing
Aspect: biological process
Evidence codes: IEA electronic annotation

Genes annotated directly (1):
- FURIN (furin, paired basic amino acid cleaving enzyme): involved in, IEA
